Phenotype: brain inflammation
Species: Rattus norvegicus
Database: Rat Genome Database, Mammalian Phenotype annotations
Description: local accumulation of fluid, plasma proteins, and leukocytes in the brain
Identifier: MP:0001847
Synonyms: encephalitis
Parent terms: is a CNS inflammation; is a abnormal brain physiology

Genes whose perturbation gives this phenotype (1):
- Rnaset2 (ribonuclease T2): PMID:29752287
